skeletal muscle adaptation
Mus musculus, miEAA, miRPathDB GO Biological process mature

microRNAs (2):
mmu-miR-503-5p, mmu-miR-664-3p
